Gillichthys seta: curated Gene Ontology annotations
Source: UniProt-GOA
Evidence codes: ISS sequence or structural similarity

L-lactate dehydrogenase (NAD+) activity (molecular function, GO:0004459)
- ldha (L-lactate dehydrogenase A chain): enables, ISS
